autosomal dominant intellectual developmental disorder 71 with behavioral abnormalities
Xenopus tropicalis, Alliance of Genome Resources disease annotations

An autosomal dominant intellectual developmental disorder characterized by global developmental delay with hypotonia, speech delay, and variably impaired cognitive development that has material basis in heterozygous mutation in the RFX7 gene on chromosome 15q21.

Identifier: DOID:0061044
Synonyms: autosomal dominant intellectual developmental disorder 71; MRD71
Parent terms: is a autosomal dominant intellectual developmental disorder
Evidence codes: IEA electronic annotation

Associated genes (1):
- rfx7 (regulatory factor X7): implicated via orthology, IEA based on RFX7 (Hsa)
